GO term: synaptonemal complex
Organism: Caenorhabditis elegans
Source: Gene Ontology annotations
Aspect: cellular component
Evidence codes: IBA biological aspect of ancestor; IDA direct assay; IEA electronic annotation; NAS non-traceable author statement
A proteinaceous scaffold found between homologous chromosomes during meiosis. It consists of 2 lateral elements and a central element, all running parallel to each other. Transverse filaments connect the lateral elements to the central element.
Identifier: GO:0000795
Parent terms: is a synaptonemal structure
Child terms with annotated genes: lateral element (5); central element (3)

Genes annotated directly (14):
- him-3 (HORMA domain-containing protein): located in, NAS PMID:32211900
- htp-1 (HORMA domain-containing protein): located in, NAS PMID:32211900
- htp-2 (HORMA domain-containing protein): located in, NAS PMID:32211900
- htp-3 (HORMA domain-containing protein): located in, NAS PMID:32211900
- R06C7.2 (BEN domain-containing protein): is active in, IBA
- rec-8 (Meiotic recombination protein rec-8): located in, IDA PMID:11390355; IDA PMID:12684824
- syp-2 (Biogenesis of lysosome-related organelles complex 1 subunit 1): located in, IDA PMID:12967565; NAS PMID:32211900
- syp-3: located in, NAS PMID:32211900
- syp-4: located in, NAS PMID:32211900
- syp-5 (ING domain-containing protein;PH domain-containing protein): located in, NAS PMID:32211900
- zhp-1 (Zip homologous protein 1): is active in, IBA | located in, IEA
- zhp-2 (Zip homologous protein 2): is active in, IBA | located in, IEA
- zhp-3 (Zip homologous protein 3): is active in, IBA | located in, IDA PMID:18949042; IEA
- zhp-4 (Zip homologous protein 4): is active in, IBA | located in, IEA

Complexes and other annotated entities (1):
- Synaptonemal complex: located in, NAS PMID:32211900
